Organism: Homo sapiens
Source: Harmonizome dataset CCLE Cell Line Gene Expression Profiles
Set type: cell line
Association: gene-cell line associations by differential expression of gene across cell lines
Measurement: gene expression by microarray

High expression (323):
OR8B8, GPC6, CRISP1, CCNB1, KRTAP19-3, GCM2, LINC00470, MCTS1, NDC80, FMR1NB, LOC729164, CDC25C, KIF20A, TYRO3P, DEPDC1, HTR2A, ST6GALNAC5, PRCD, UGGT2, SPATA22, ASB5, RNF17, NFASC, CADM3, CLN5,
TENM2, SYCN, LINC00687, LOC100506351, OR10A5, ATP6V0E1, LINC01561, AURKA, DNER, PLD5, OR8G2P, HSPB3, ADGRL4, LAMP2, ZNF366, LINC00474, TXNDC17, HAPLN1, CHI3L1, GABRE, RTL3, MYL12A, PLPP4, LIPJ, COLEC12,
TLL1, EDIL3, COL4A4, HS3ST3B1, CTIF, C11orf42, PLXDC2, USP9X, ZNF449, NCAM1, SLC2A4, ADAMTS10, MTCL2, FRMPD4, SPATA31D1, CLIC3, NDUFC2, C1GALT1C1, FNDC1, MINAR1, PTGDS, CACNG7, COX7B2, PPP3R2, ACKR1,
LHX8, ICAM1, SPEG, MYL2, CNGA3, SUN3, ZPBP, HSD17B6, PRICKLE2, GNRHR, PID1, BMP10, COMMD7, VAMP7, ZNF575, DOK1, DNASE1L1, CRYGN, AP2S1, GGT5, UBE2A, LOC643355, PRLH, OR1A2, CHSY3,
GLYAT, LINC00550, SCN1A, ABCA7, PLCZ1, LDB2, TMEM95, FAAP20, SLITRK5, NKAP, KIF23, HS3ST3A1, ADIPOQ, IL17A, GP6, ITGA11, ROS1, FMN2, GPS2, TRAV39, RIMS1, PCAT4, KCNB1, LOC151760, PTGDR,
CMC4, IL20, LRP12, SLC28A1, DNAH8, GLIS1, RPPH1, LINC00311, RMDN2, DSCR8, CKS2, MYL12B, TRAV17, KLHDC8B, EOGT, NREP, BBS10, HTR6, PRSS30P, LOC100270804, NAT16, MAGEC2, IL11, EFEMP1, NOVA2,
GCOM1, ANGPT1, SEC22B, ARB2A, LOC339874, AQP9, ADAMTS16, TRPC4, ITGA5, LOC441601, CCNA2, LOC100505658, NEK2, FAM124A, PRKG2, CHRDL2, CCNH, SDF4, TRBV25-1, CTAG2, GZF1, ARMC2, TWIST2, SERTAD4-AS1, CPA1,
GAS6, DCAF4L2, AAMDC, SLC24A3, KALRN, CIMIP1, LOC100128653, CCNB2, TFDP3, FAM217A, DSTN, PODNL1, MBTPS2, ADAMDEC1, C10orf71, TGFBR1, DNAH11, ACTN4, LOXL3, MGC27382, SMIM43, GARIN1B, ARSK, SCG5, IL13RA2,
CD36, LPIN2, C5orf58, BEST2, ZNF879, MGC2889, RRBP1, B3GLCT, CFAP58, TRAV27, KRT25, SMCP, PALMD, GPAM, APBB3, CCER1, CDH11, FLRT2, LOC100507140, STEEP1, CDH18, RBPJL, MYL1, KCNA5, FEM1B,
LINC00851, IL22RA2, DEFB132, XIST, IQGAP3, FCGR3B, MYL9, KCND1, KCNJ10, SPATA4, IPO5, SPOCD1, D21S2088E, RARB, TSC22D1-AS1, PPP4R3C, TRBV10-2, CSN1S2AP, ZNF81, LINC00312, PRNP, TSIX, TMEM255B, MCAM, MBNL2,
SACK1D, PHOSPHO1, CIROZ, MACIR, ZNF701, DBIL5P2, PLSCR4, SLC7A10, FLJ25758, POM121L2, AOC4P, KIF4A, IGHV4-34, FLJ39080, BRD8, TFPT, LOC100506718, THBS2, OR1A1, DACT1, AP5S1, CNN1, ZNF583, TMEM167A, LENEP,
LOC339568, KLHL1, HEATR9, LOC400655, ZBTB37, LOC100505515, KY, CCDC13, CDCA8, NPTXR, C3orf22, PIN1P1, SLC13A2, RYR3, BMP2, LOC100507033, ANO10, PTTG1, AKR1D1, MOGAT2, PRUNE2, SCN1B, RSPO3, DNAJC9-AS1, SOX21,
STXBP5, TAS2R9, NCKIPSD, TTC9B, C5orf46, MMP2, GORAB, ZBED11, INE1, ANKRD30B, NPPB, MME, SCGB3A2, GNAT3, NLRP5, TRPV3, ZBTB4, MGC24103, CAP1, CEACAM8, IGF2BP2-AS1, PRKD1, LOC148696

Low expression (210):
CXXC1P1 AMBRA1 SSH2 LRBA SAXO1 LINC01590 P2RY13 GRAP2 ZFHX2 SFXN4 AP3M1 ZNHIT3 PASD1 B4GALNT2 USP26 GSR SLC67A2 EMSY EXD3 TNKS2 SLC33A2 NDUFB8 PACRGL SLC5A8 ZFAND1
ZC2HC1C MEN1 TMEM33 PLPBP ZC3H8 DBIL5P TTI2 C12orf43 CHCHD10 TYW1 FRAT1 RNF126P1 PRKDC TLR9 NSD3 MTMR1 MRS2 OR10A4 F11 LINC00310 CAB39 MON1B INTS9 PPP2R2A DNAJC14
ZNF768 AKAP1 BTBD2 JMY FNTA AACS DLST TMEM135 BEND3 POLB MLANA OXR1 LRRK2 H4C6 HIRA MARS2 GGT6 GAA DNASE1L2 GCLC AP1AR ZNF536 AEBP2 FOXN2 G3BP2
FAM13A BRD2 THAP1 COL28A1 POLL FIGNL1 ISLR2 ITGAX API5 SOAT2 RMND5B PPP3R1 TMEM170A PRKAR1B ZFPM1 CAMKMT SCML2 LIN7A ZFP69B RFPL1 TBC1D14 TTTY10 FUOM CDCA7 MRPL42
CCDC25 TAF7 SMUG1 RPAP3 PAAF1 CASP6 TMEM243 DCLRE1A KAT6A MTMR4 SHPK NIPSNAP2 DPY30 DRC12 KLHL26 GOT1 RAP1GAP2 DHTKD1 PLXNA3 SCYL2 ZNF770 STGC3 XPO7 SELENOI SLC60A2
EFL1 ACOD1 PPP4R3B CA3 SOS1 LOC653739 GABPA GYS2 EIF3B DUSP11 OR3A1 ANKRD17 GTF3C5 HOXA5 FAM162A GALT TMA16 HMGN3 WDR74 JAML ATP5PO AGPAT5 IMPDH1 RPIA ARL14
APH1A PPP2R2D HEATR3 ZC3H18 SRPK1 WDR59 CIPC IFNK SP3 ACSM5 PNPO NUP205 ERO1B LTA4H ORC2 BZW2 CALCRL MAK16 MUC17 TIMCC ABCC2 CAPN15 GSPT1 ETNK2 OSBP
NELFA LATS1 POLR1F DDHD2 CASD1 FAIM PPA2 METAP2 B3GNT2 GDE1 CDKN2AIP OARD1 NECAP1 ZNF549 CFAP68 RALGDS PPAT IFT46 GSTCD ADAT1 NNT POLR1H NEIL2 PPIL6 PSPH
MREG KBTBD6 SLC25A4 GARS1 MFSD11 SGSM1 FAM163A ZNF786 CENPQ GPI

Gene list: HUH28
A immortal human liver-derived cell line cell that has the characteristics: Human cell line derived from cholangiocellular carcinoma. TKG0438 (Deposited from Tohoku Univ.). Cell growth is slow. (Cell Line Ontology, CLO_0050855)
